# Premature loss of permanent teeth

Organism: Homo sapiens
Source: Human Phenotype Ontology gene annotations

Premature loss of the permanent teeth.

Genes with this phenotype in their diseases (8):
- ALPL (alkaline phosphatase, biomineralization associated): adult hypophosphatasia (OMIM:146300)
- COL3A1 (collagen type III alpha 1 chain): Vascular Ehlers-Danlos syndrome (ORPHA:286, occasional)
- ITGB4 (integrin subunit beta 4): epidermolysis bullosa, junctional 5A, intermediate (OMIM:619816, 1/1)
- TP63 (tumor protein p63): ADULT syndrome (OMIM:103285)
- CAT (catalase): Acatalasemia (ORPHA:926, very rare)
- ELANE (elastase, neutrophil expressed): Cyclic neutropenia (ORPHA:2686, occasional)
- LRP4 (LDL receptor related protein 4): Cenani-Lenz syndactyly syndrome (OMIM:212780, 2/7)
- RSPO1 (R-spondin 1): palmoplantar keratoderma-XX sex reversal-predisposition to squamous cell carcinoma syndrome (OMIM:610644)

Identifier: HP:0006357
Synonyms: Early loss of adult teeth; Early loss of permanent teeth; Early loss of secondary dentition; Premature loss of adult teeth; Premature loss of secondary teeth
Parent terms: is a Spontaneous tooth loss
